GO term: Glc3Man9GlcNAc2 oligosaccharide glucosidase activity
Species: Candida tropicalis MYA-3404
Database: Gene Ontology annotations
Description: Catalysis of the exohydrolysis of the non-reducing terminal glucose residue in the mannosyl-oligosaccharide Glc(3)Man(9)GlcNAc(2).
Identifier: GO:0004573
Synonyms: mannosyl-oligosaccharide glucosidase (processing A-glucosidase I) activity; trimming glucosidase I
Parent terms: is a alpha-glucosidase activity
Aspect: molecular function
Evidence codes: IEA electronic annotation

Genes annotated directly (2):
- CWH41 (Cwh41p): enables, IEA
- CTRG_00464 (uncharacterized protein): enables, IEA
